microRNA set: GO0007214 gamma aminobutyric acid signaling pathway
Species: Mus musculus
Database: miEAA, miRWalk GO mature

microRNAs (16):
mmu-let-7b-5p, mmu-miR-136-5p, mmu-miR-15a-5p, mmu-miR-17-5p, mmu-miR-181a-5p, mmu-miR-190a-5p, mmu-miR-223-3p, mmu-miR-301b-3p, mmu-miR-30e-5p, mmu-miR-324-3p, mmu-miR-340-5p, mmu-miR-34b-5p, mmu-miR-425-5p, mmu-miR-541-5p, mmu-miR-7b-5p, mmu-miR-9-5p
